Organism: Homo sapiens
Source: miEAA, NPInter mature

microRNAs (23):
- hsa-miR-3148
- hsa-miR-4282
- hsa-miR-221-3p
- hsa-miR-216a-3p
- hsa-miR-520h
- hsa-miR-485-3p
- hsa-miR-520g-3p
- hsa-miR-495-3p
- hsa-miR-374b-3p
- hsa-miR-1252-5p
- hsa-miR-4307
- hsa-miR-144-3p
- hsa-miR-4261
- hsa-miR-499a-3p
- hsa-miR-432-3p
- hsa-miR-466
- hsa-miR-5688
- hsa-miR-1537-3p
- hsa-miR-335-3p
- hsa-miR-374a-3p
- hsa-miR-101-3p
- hsa-miR-655-3p
- hsa-miR-488-3p

microRNA set: RAB4A
